# 3-demethylubiquinone 3-O-methyltransferase activity

Organism: Aspergillus nidulans FGSC A4
Source: Gene Ontology annotations
Aspect: molecular function
Evidence codes: IEA electronic annotation

Catalysis of the reaction: a 3-demethylubiquinone + S-adenosyl-L-methionine = a ubiquinone + S-adenosyl-L-homocysteine.

Genes annotated directly (1):
- ANIA_01999 (3-demethylubiquinone-9 3-methyltransferase): enables, IEA

Identifier: GO:0120537
Parent terms: is a O-methyltransferase activity; is a S-adenosylmethionine-dependent methyltransferase activity
